positive regulation of gastrulation (GO:2000543)
Homo sapiens, miEAA, GO Annotations indirect mature

microRNAs (63):
- hsa-miR-100-3p
- hsa-miR-1180-3p
- hsa-miR-1185-1-3p
- hsa-miR-1185-2-3p
- hsa-miR-1226-3p
- hsa-miR-1236-3p
- hsa-miR-124-3p
- hsa-miR-1290
- hsa-miR-132-3p
- hsa-miR-141-3p
- hsa-miR-1470
- hsa-miR-181a-5p
- hsa-miR-183-5p
- hsa-miR-186-5p
- hsa-miR-187-3p
- hsa-miR-18a-5p
- hsa-miR-193b-3p
- hsa-miR-196b-5p
- hsa-miR-199a-3p
- hsa-miR-200a-3p
- hsa-miR-200c-3p
- hsa-miR-206
- hsa-miR-21-5p
- hsa-miR-23b-3p
- hsa-miR-296-3p
- hsa-miR-29b-3p
- hsa-miR-302c-5p
- hsa-miR-30c-2-3p
- hsa-miR-3121-3p
- hsa-miR-3127-3p
- hsa-miR-3167
- hsa-miR-324-3p
- hsa-miR-324-5p
- hsa-miR-335-5p
- hsa-miR-3667-3p
- hsa-miR-3925-3p
- hsa-miR-4290
- hsa-miR-4328
- hsa-miR-450a-1-3p
- hsa-miR-451a
- hsa-miR-4659a-3p
- hsa-miR-4659b-3p
- hsa-miR-4667-3p
- hsa-miR-4676-5p
- hsa-miR-4691-5p
- hsa-miR-4698
- hsa-miR-532-5p
- hsa-miR-552-5p
- hsa-miR-575
- hsa-miR-622
- hsa-miR-642a-5p
- hsa-miR-6716-5p
- hsa-miR-6736-3p
- hsa-miR-6749-3p
- hsa-miR-6756-3p
- hsa-miR-6792-3p
- hsa-miR-6826-3p
- hsa-miR-6875-3p
- hsa-miR-744-5p
- hsa-miR-8063
- hsa-miR-876-5p
- hsa-miR-877-5p
- hsa-miR-93-5p
